Organism: Rattus norvegicus
Source: Rat Genome Database disease ontology annotations
Evidence codes: ISO sequence orthology; ISS sequence or structural similarity

Genes annotated directly (3):
- Pkd2 (polycystin 2, transient receptor potential cation channel): ISO from ClinVar PMID:11968093
- Rpgrip1l (Rpgrip1-like): ISO from CTD; ISO from OMIM; ISO from ClinVar PMID:16199547; 2 more
- Rpgrip1 (RPGR interacting protein 1): ISO from ClinVar

Disease: Joubert syndrome 7
A Joubert syndrome that has material basis in mutation in the RPGRIP1L gene on chromosome 16q12.2.
Identifier: DOID:0111002
Synonyms: JBTS7
Parent terms: is a Joubert syndrome; is a intellectual disability; is a ocular motility disease; is a cystic kidney disease; is a Ataxia
